Organism: Mus musculus
Source: Gene Ontology annotations
Aspect: biological process
Evidence codes: ISO sequence orthology

Genes annotated directly (1):
- Cxcr4 (C-X-C motif chemokine receptor 4): involved in, ISO

Further genes annotated to more specific terms (146):
Acp2, Adar, Adarb1, Aicda, Apcs, Apobec3, Ark2n, Atg12, Atg5, Axl, Banf1, Bcl2, Bsg, Bst2, Ccl5, Cd209a, Cd209c, Cd209e, Cd4, Cd74, Ch25h, Clec4g, Cnot7, Crebbp, Csnk2b,
Csprs, Ddb1, Ddx3x, Ddx5, Dhx9, Dicer1, Dynlt1b, Eif2ak2, Fam111a, Fkbp6, Fmr1, Furin, Gbp7, Gm11772, Hacd3, Hexim1, Hmga2, Hmgb1, Hs3st5, Ifi207, Ifih1, Ifit1, Ifitm1, Ifitm2, Ifitm3,
Ifitm6, Ifitm7, Ifnb1, Ifnl3, Ift80, Ilf3, Inpp5k, Isg15, Isg20, Kpna2, Kpna6, Lamp3, Larp1, Larp7, Lgals1, Ltf, Map3k1, Mavs, Mbl2, Mdfic, Mid2, Mir24-1, Mir24-2, Mir378a, Mir93,
N4bp1, Nectin2, Notch1, Nr5a2, Oas1a, Oas1c, Oas1d, Oas1e, Oas1f, Oas1h, Oas2, Oas3, Oasl1, Oasl2, P4hb, Pde12, Pfn1, Pkn2, Plscr1, Ppia, Ppid, Ppie, Ppih, Prox1, Ptx3,
Rab7, Rad23a, Rnasel, Rsad2, Rsf1, Setdb1, Shfl, Slpi, Smpd1, Sp100, Srpk1, Srpk2, Stat1, Stau1, Stom, Tarbp2, Tbc1d20, Tmem250, Tmem39a, Tmprss2, Tmprss4, Tnf, Top2a, Top2b, Trim11,
Trim13, Trim14, Trim15, Trim21, Trim25, Trim27, Trim28, Trim31, Trim32, Trim38, Trim6, Trim62, Tsg101, Tyro3, Vapb, Vps37b, Vps4a, Zc3hav1, Zfp36, Zfp809, Znfx1

GO term: regulation of viral process
Any process that modulates the rate or extent of the viral life cycle, the set of processes by which a virus reproduces and spreads among hosts.
Identifier: GO:0050792
Parent terms: is a regulation of biological process
Regulates: regulates viral process
Child terms with annotated genes: regulation by virus of viral protein levels in host cell (8); regulation of viral transcription (23); positive regulation of viral process (61); negative regulation of viral process (76); regulation of viral budding via host ESCRT complex (3); regulation of viral life cycle (115); regulation of viral translation (3)
